# N-acetylgalactosamine-6-sulfatase activity (GO:0043890)

Organism: Mus musculus
Source: miEAA, GO Annotations indirect mature

microRNAs (2):
- mmu-miR-26a-5p
- mmu-miR-7b-5p
